# detoxification of copper ion

Organism: Rattus norvegicus
Source: Gene Ontology annotations
Aspect: biological process
Evidence codes: IBA biological aspect of ancestor; ISO sequence orthology; ISS sequence or structural similarity

Any process that reduces or removes the toxicity of copper ion. These include transport of copper away from sensitive areas and to compartments or complexes whose purpose is sequestration of copper ion.

Genes annotated directly (7):
- Park7 (Parkinsonism associated deglycase): involved in, ISS; ISO
- Atp7a (ATPase copper transporting alpha): acts upstream of or within, ISO
- Mt4 (metallothionein 4): involved in, IBA
- Mt1a (metallothionein 1a): acts upstream of or within, ISO | involved in, IBA
- Muc2 (mucin 2, oligomeric mucus/gel-forming): involved in, ISS; ISO
- Mt3 (metallothionein 3): involved in, IBA
- Mt2 (metallothionein 2): acts upstream of or within, ISO | involved in, IBA

Further genes annotated to more specific terms (1):
- Atp7b (ATPase copper transporting beta)

Identifier: GO:0010273
Parent terms: is a detoxification of inorganic compound; part of stress response to copper ion
Child terms with annotated genes: cellular detoxification of copper ion (1)
